Organism: Homo sapiens
Source: miEAA, NPInter mature

microRNAs (287):
hsa-miR-1184, hsa-miR-576-3p, hsa-miR-610, hsa-miR-1291, hsa-miR-551b-3p, hsa-miR-217-5p, hsa-miR-25-3p, hsa-miR-106b-3p, hsa-miR-106a-3p, hsa-miR-767-3p, hsa-miR-302d-3p, hsa-miR-454-3p, hsa-miR-21-3p, hsa-miR-4295, hsa-miR-513a-3p, hsa-miR-625-3p, hsa-miR-224-3p, hsa-miR-641, hsa-miR-146a-3p, hsa-miR-761, hsa-miR-188-3p, hsa-miR-3065-3p, hsa-miR-92b-3p, hsa-miR-1264, hsa-miR-3194-5p,
hsa-miR-216b-5p, hsa-miR-3129-5p, hsa-miR-369-3p, hsa-miR-221-3p, hsa-miR-136-3p, hsa-miR-637, hsa-miR-149-3p, hsa-miR-518e-3p, hsa-miR-892b, hsa-miR-363-3p, hsa-miR-1272, hsa-miR-651-5p, hsa-miR-19b-1-5p, hsa-miR-3146, hsa-miR-496, hsa-miR-545-3p, hsa-miR-548j-5p, hsa-miR-548u, hsa-miR-34c-3p, hsa-miR-1267, hsa-miR-4289, hsa-miR-518d-3p, hsa-miR-6807-3p, hsa-miR-1299, hsa-miR-19b-2-5p,
hsa-miR-501-3p, hsa-miR-587, hsa-miR-411-3p, hsa-miR-1236-3p, hsa-miR-3074-3p, hsa-miR-505-3p, hsa-miR-200b-3p, hsa-miR-4302, hsa-miR-301a-3p, hsa-miR-380-3p, hsa-miR-934, hsa-miR-143-3p, hsa-miR-519c-3p, hsa-miR-519b-3p, hsa-miR-130a-3p, hsa-miR-30c-1-3p, hsa-miR-577, hsa-miR-548b-3p, hsa-miR-4280, hsa-miR-93-3p, hsa-miR-340-3p, hsa-miR-549a-3p, hsa-miR-30d-3p, hsa-miR-1270, hsa-miR-548h-5p,
hsa-miR-1323, hsa-miR-16-2-3p, hsa-miR-629-3p, hsa-miR-520b-3p, hsa-miR-4317, hsa-miR-675-3p, hsa-miR-3197, hsa-miR-523-3p, hsa-miR-144-3p, hsa-miR-944, hsa-miR-302e, hsa-miR-770-5p, hsa-miR-4282, hsa-miR-520c-3p, hsa-miR-204-5p, hsa-miR-493-3p, hsa-miR-449a, hsa-miR-214-3p, hsa-miR-518a-3p, hsa-miR-548d-3p, hsa-miR-182-3p, hsa-miR-20a-3p, hsa-miR-449c-3p, hsa-miR-519d-3p, hsa-miR-378a-3p,
hsa-miR-802, hsa-miR-876-3p, hsa-miR-524-3p, hsa-miR-22-3p, hsa-miR-532-3p, hsa-miR-509-3-5p, hsa-miR-607, hsa-miR-30b-3p, hsa-miR-548c-3p, hsa-miR-4328, hsa-miR-302b-3p, hsa-miR-429, hsa-miR-148a-3p, hsa-miR-938, hsa-miR-302f, hsa-miR-135a-5p, hsa-miR-3193, hsa-miR-30a-3p, hsa-miR-29a-3p, hsa-miR-1279, hsa-miR-495-3p, hsa-miR-563, hsa-miR-3128, hsa-miR-548t-5p, hsa-miR-298,
hsa-miR-1914-3p, hsa-miR-130b-3p, hsa-miR-664a-3p, hsa-miR-2054, hsa-miR-1258, hsa-miR-449b-3p, hsa-miR-374b-3p, hsa-miR-1237-3p, hsa-miR-516b-3p, hsa-miR-301b-3p, hsa-miR-199a-3p, hsa-miR-943, hsa-miR-1183, hsa-miR-3201, hsa-miR-17-3p, hsa-miR-200c-3p, hsa-miR-223-3p, hsa-miR-581, hsa-miR-24-1-5p, hsa-miR-1251-5p, hsa-miR-517-5p, hsa-miR-520d-3p, hsa-miR-1206, hsa-miR-19a-3p, hsa-miR-137-3p,
hsa-miR-548a-5p, hsa-miR-222-3p, hsa-miR-373-3p, hsa-miR-24-2-5p, hsa-miR-26a-2-3p, hsa-miR-589-3p, hsa-miR-519a-3p, hsa-miR-193b-3p, hsa-miR-484, hsa-miR-92a-1-5p, hsa-miR-34c-5p, hsa-miR-186-3p, hsa-miR-32-3p, hsa-miR-3170, hsa-miR-624-3p, hsa-miR-487a-3p, hsa-miR-544a, hsa-miR-409-3p, hsa-miR-181a-2-3p, hsa-miR-520e-3p, hsa-miR-4271, hsa-miR-526a-5p, hsa-miR-10b-3p, hsa-miR-1305, hsa-miR-656-3p,
hsa-miR-421, hsa-miR-1208, hsa-miR-211-5p, hsa-miR-3182, hsa-miR-4291, hsa-miR-502-3p, hsa-miR-4277, hsa-miR-16-1-3p, hsa-miR-509-3p, hsa-miR-4252, hsa-miR-520h, hsa-miR-1275, hsa-miR-3163, hsa-miR-1911-3p, hsa-miR-595, hsa-miR-372-3p, hsa-miR-203a-3p, hsa-miR-3123, hsa-miR-142-3p, hsa-miR-758-3p, hsa-miR-485-3p, hsa-miR-936, hsa-miR-27a-3p, hsa-miR-30e-3p, hsa-miR-371a-3p,
hsa-miR-671-3p, hsa-miR-154-3p, hsa-miR-205-3p, hsa-miR-125b-1-3p, hsa-miR-518f-3p, hsa-miR-590-3p, hsa-miR-26b-3p, hsa-miR-101-3p, hsa-miR-202-3p, hsa-miR-623, hsa-miR-424-3p, hsa-miR-4261, hsa-miR-148b-3p, hsa-miR-1256, hsa-miR-522-3p, hsa-miR-374a-3p, hsa-miR-34b-3p, hsa-miR-367-3p, hsa-miR-297, hsa-miR-617, hsa-miR-432-3p, hsa-miR-302c-3p, hsa-miR-3155a, hsa-miR-302a-3p, hsa-miR-670-3p,
hsa-miR-433-3p, hsa-miR-3143, hsa-miR-570-3p, hsa-miR-548i, hsa-miR-155-3p, hsa-miR-548o-3p, hsa-miR-548x-3p, hsa-miR-141-3p, hsa-miR-383-5p, hsa-miR-151a-3p, hsa-miR-4327, hsa-miR-1303, hsa-miR-890, hsa-miR-146b-3p, hsa-miR-653-5p, hsa-miR-7-1-3p, hsa-miR-628-3p, hsa-miR-199b-3p, hsa-miR-1271-5p, hsa-miR-498-5p, hsa-miR-4257, hsa-miR-655-3p, hsa-miR-520a-3p, hsa-miR-3152-3p, hsa-miR-1306-3p,
hsa-miR-873-5p, hsa-miR-139-3p, hsa-miR-9-3p, hsa-miR-885-3p, hsa-miR-34a-3p, hsa-miR-2115-3p, hsa-miR-190b-5p, hsa-miR-96-3p, hsa-miR-18b-3p, hsa-miR-138-2-3p, hsa-miR-584-5p, hsa-miR-20b-3p, hsa-miR-1287-5p, hsa-miR-152-3p, hsa-miR-605-5p, hsa-miR-3115, hsa-miR-1322, hsa-miR-591, hsa-miR-548w, hsa-miR-379-3p, hsa-miR-4255, hsa-miR-18a-3p, hsa-miR-7-2-3p, hsa-miR-1179, hsa-miR-548n,
hsa-miR-195-3p, hsa-miR-4305, hsa-miR-520g-3p, hsa-miR-526b-3p, hsa-miR-616-3p, hsa-miR-527, hsa-miR-331-3p, hsa-miR-27b-3p, hsa-miR-138-1-3p, hsa-miR-190a-5p, hsa-miR-135b-3p, hsa-miR-759

microRNA set: CALD1
